Organism: Danio rerio
Source: Alliance of Genome Resources disease annotations
Evidence codes: IEA electronic annotation

Associated genes (116):
- angpt1 (angiopoietin 1): marker via orthology, IEA based on ANGPT1 (Hsa)
- angpt2a (angiopoietin 2a): marker via orthology, IEA based on ANGPT2 (Hsa)
- angpt2b (angiopoietin 2b): marker via orthology, IEA based on ANGPT2 (Hsa)
- anxa1a (annexin A1a): marker via orthology, IEA based on Anxa1 (Rno)
- anxa1b (annexin A1b): marker via orthology, IEA based on Anxa1 (Rno)
- anxa1c (annexin A1c): marker via orthology, IEA based on Anxa1 (Rno)
- anxa1d (annexin A1d): marker via orthology, IEA based on Anxa1 (Rno)
- apc (APC regulator of WNT signaling pathway): implicated via orthology, IEA based on APC (Hsa)
- apoa1a (apolipoprotein A1a): marker via orthology, IEA based on Apoa1 (Rno); IEA based on APOA1 (Hsa)
- apoa1b (apolipoprotein A1b): marker via orthology, IEA based on APOA1 (Hsa); IEA based on Apoa1 (Rno)
- areg (amphiregulin): marker via orthology, IEA based on AREG (Hsa)
- bcl2a (BCL2 apoptosis regulator a): implicated via orthology, IEA based on BCL2 (Hsa)
- bcl2b (BCL2 apoptosis regulator b): implicated via orthology, IEA based on BCL2 (Hsa)
- bcl2l1 (BCL2 like 1): implicated via orthology, IEA based on BCL2L1 (Hsa)
- birc5a (baculoviral IAP repeat containing 5a): marker via orthology, IEA based on BIRC5 (Hsa)
- birc5b (baculoviral IAP repeat containing 5b): marker via orthology, IEA based on BIRC5 (Hsa)
- brd4 (bromodomain containing 4): marker via orthology, IEA based on BRD4 (Hsa)
- bsg (basigin): marker via orthology, IEA based on BSG (Hsa)
- ca9 (carbonic anhydrase 9): marker via orthology, IEA based on CA9 (Hsa)
- casp3a (caspase 3, apoptosis-related cysteine peptidase a): marker via orthology, IEA based on CASP3 (Hsa)
- casp3b (caspase 3, apoptosis-related cysteine peptidase b): marker via orthology, IEA based on CASP3 (Hsa)
- cav1 (caveolin 1): marker via orthology, IEA based on CAV1 (Hsa)
- cbx7a (chromobox 7a): marker via orthology, IEA based on CBX7 (Hsa)
- cbx7b (chromobox 7b): marker via orthology, IEA based on CBX7 (Hsa)
- ccnd1 (cyclin D1): marker via orthology, IEA based on CCND1 (Hsa), Ccnd1 (Rno)
- ccnd2a (cyclin D2, a): implicated via orthology, IEA based on CCND2 (Hsa), Ccnd2 (Rno)
- ccnd2b (cyclin D2, b): implicated via orthology, IEA based on CCND2 (Hsa), Ccnd2 (Rno)
- cd44a (CD44 molecule (IN blood group) a): implicated via orthology, IEA based on CD44 (Hsa)
- cd44b (CD44 molecule (IN blood group) b): implicated via orthology, IEA based on CD44 (Hsa)
- cd82a (CD82 molecule a): marker via orthology, IEA based on CD82 (Hsa)
- cd82b (CD82 molecule b): marker via orthology, IEA based on CD82 (Hsa)
- cd9a (CD9 molecule a): marker via orthology, IEA based on CD9 (Hsa)
- cd9b (CD9 molecule b): marker via orthology, IEA based on CD9 (Hsa)
- cdk1 (cyclin dependent kinase 1): marker via orthology, IEA based on CDK1 (Hsa)
- cdk4 (cyclin dependent kinase 4): marker via orthology, IEA based on CDK4 (Hsa)
- cdkn1ba (cyclin dependent kinase inhibitor 1Ba): marker via orthology, IEA based on CDKN1B (Hsa)
- cdkn1bb (cyclin dependent kinase inhibitor 1Bb): marker via orthology, IEA based on CDKN1B (Hsa)
- cdkn2 (cyclin dependent kinase inhibitor 2): implicated via orthology, IEA based on CDKN2A (Hsa) | marker via orthology, IEA based on CDKN2B (Hsa)
- ctnna1 (catenin alpha 1): marker via orthology, IEA based on CTNNA1 (Hsa)
- ctnnb1 (catenin beta 1): marker via orthology, IEA based on CTNNB1 (Hsa)
- ctnnb2 (catenin, beta 2): marker via orthology, IEA based on CTNNB1 (Hsa)
- ctsba (cathepsin Ba): marker via orthology, IEA based on CTSB (Hsa)
- ctsbb (cathepsin Bb): marker via orthology, IEA based on CTSB (Hsa)
- ctsh (cathepsin H): marker via orthology, IEA based on CTSH (Hsa)
- daxx (death domain associated protein): marker via orthology, IEA based on DAXX (Hsa)
- egfra (epidermal growth factor receptor a (erythroblastic leukemia viral (v-erb-b) oncogene homolog, avian)): marker via orthology, IEA based on EGFR (Hsa)
- egfrb (epidermal growth factor receptor b (erythroblastic leukemia viral (v-erb-b) oncogene homolog, avian)): marker via orthology, IEA based on EGFR (Hsa)
- erbb2 (erb-b2 receptor tyrosine kinase 2): marker via orthology, IEA based on ERBB2 (Hsa)
- erbb3a (erb-b2 receptor tyrosine kinase 3a): marker via orthology, IEA based on ERBB3 (Hsa)
- erbb3b (erb-b2 receptor tyrosine kinase 3b): marker via orthology, IEA based on ERBB3 (Hsa)
- erbb4a (erb-b2 receptor tyrosine kinase 4a): marker via orthology, IEA based on ERBB4 (Hsa)
- erbb4b (erb-b2 receptor tyrosine kinase 4b): marker via orthology, IEA based on ERBB4 (Hsa)
- fas (Fas cell surface death receptor): marker via orthology, IEA based on FAS (Hsa)
- faslg (Fas ligand (TNF superfamily, member 6)): marker via orthology, IEA based on FASLG (Hsa)
- fgf1a (fibroblast growth factor 1a): marker via orthology, IEA based on FGF1 (Hsa)
- fgf1b (fibroblast growth factor 1b): marker via orthology, IEA based on FGF1 (Hsa)
- fgf2 (fibroblast growth factor 2): marker via orthology, IEA based on FGF2 (Hsa)
- fgfr2 (fibroblast growth factor receptor 2): marker via orthology, IEA based on FGFR2 (Hsa)
- fgfr3 (fibroblast growth factor receptor 3): implicated via orthology, IEA based on FGFR3 (Hsa)
- gstm.1 (glutathione S-transferase mu, tandem duplicate 1): marker via orthology, IEA based on GSTM1 (Hsa) | implicated via orthology, IEA based on GSTM1 (Hsa)
- gstm.2 (glutathione S-transferase mu tandem duplicate 2): marker via orthology, IEA based on GSTM1 (Hsa) | implicated via orthology, IEA based on GSTM1 (Hsa)
- gstt1a (glutathione S-transferase theta 1a): marker via orthology, IEA based on GSTT1 (Hsa)
- gstt1b (glutathione S-transferase theta 1b): marker via orthology, IEA based on GSTT1 (Hsa)
- hrasa (HRas proto-oncogene, GTPase a): implicated via orthology, IEA based on HRAS (Hsa)
- hrasb (HRas proto-oncogene, GTPase b): implicated via orthology, IEA based on HRAS (Hsa)
- igfbp3 (insulin like growth factor binding protein 3): implicated via orthology, IEA based on IGFBP3 (Hsa)
- kdr (kinase insert domain receptor (a type III receptor tyrosine kinase)): marker via orthology, IEA based on KDR (Hsa)
- kiss1 (KiSS-1 metastasis suppressor): marker via orthology, IEA based on KISS1 (Hsa)
- kiss1ra (KISS1 receptor a): marker via orthology, IEA based on KISS1R (Hsa)
- kiss1rb (KISS1 receptor b): marker via orthology, IEA based on KISS1R (Hsa)
- kras (KRas proto-oncogene, GTPase): marker via orthology, IEA based on KRAS (Hsa)
- mmp14a (matrix metallopeptidase 14a (membrane-inserted)): marker via orthology, IEA based on MMP14 (Hsa)
- mmp14b (matrix metallopeptidase 14b (membrane-inserted)): marker via orthology, IEA based on MMP14 (Hsa)
- mmp15a (matrix metallopeptidase 15a): marker via orthology, IEA based on MMP15 (Hsa)
- mmp15b (matrix metallopeptidase 15b): marker via orthology, IEA based on MMP15 (Hsa)
- mmp2 (matrix metallopeptidase 2): marker via orthology, IEA based on MMP2 (Hsa)
- msh2 (mutS homolog 2 (E. coli)): implicated via orthology, IEA based on MSH2 (Hsa)
- mthfr (methylenetetrahydrofolate reductase (NAD(P)H)): implicated via orthology, IEA based on MTHFR (Hsa)
- nras (NRAS proto-oncogene, GTPase): marker via orthology, IEA based on NRAS (Hsa)
- ogg1 (8-oxoguanine DNA glycosylase): implicated via orthology, IEA based on OGG1 (Hsa)
- pak1 (p21 protein (Cdc42/Rac)-activated kinase 1): marker via orthology, IEA based on PAK1 (Hsa)
- phb1 (prohibitin 1): marker via orthology, IEA based on PHB1 (Hsa)
- pla2g4aa (phospholipase A2, group IVAa (cytosolic, calcium-dependent)): marker via orthology, IEA based on Pla2g4a (Rno)
- pla2g4ab (phospholipase A2, group IVAb (cytosolic, calcium-dependent)): marker via orthology, IEA based on Pla2g4a (Rno)
- plaua (plasminogen activator, urokinase a): marker via orthology, IEA based on PLAU (Hsa)
- plaub (plasminogen activator, urokinase b): marker via orthology, IEA based on PLAU (Hsa)
- pou5f3 (POU domain, class 5, transcription factor 3): marker via orthology, IEA based on POU5F1 (Hsa)
- ptges (prostaglandin E synthase): marker via orthology, IEA based on PTGES (Hsa), Ptges (Rno)
- ptgs2a (prostaglandin-endoperoxide synthase 2a): marker via orthology, IEA based on PTGS2 (Hsa)
- ptgs2b (prostaglandin-endoperoxide synthase 2b): marker via orthology, IEA based on PTGS2 (Hsa)
- rad50 (RAD50 homolog, double strand break repair protein): implicated via orthology, IEA based on RAD50 (Hsa)
- rassf1 (Ras association domain family member 1): implicated via orthology, IEA based on RASSF1 (Hsa)
- rel (REL proto-oncogene, NF-kB subunit): marker via orthology, IEA based on REL (Hsa)
- relb (RELB proto-oncogene, NF-kB subunit): marker via orthology, IEA based on RELB (Hsa)
- si:ch73-383l1.1 (si:ch73-383l1.1): marker via orthology, IEA based on ERBB4 (Hsa)
- si:dkey-78a14.4 (si:dkey-78a14.4): implicated via orthology, IEA based on NAT2 (Hsa)
- si:dkey-78a14.5 (si:dkey-78a14.5): implicated via orthology, IEA based on NAT2 (Hsa)
- si:rp71-1f1.5 (si:rp71-1f1.5): implicated via orthology, IEA based on NAT2 (Hsa)
- skp2 (S-phase kinase-associated protein 2, E3 ubiquitin protein ligase): marker via orthology, IEA based on SKP2 (Hsa)
- smad4a (SMAD family member 4a): marker via orthology, IEA based on SMAD4 (Hsa)
- smad4b (SMAD family member 4b): marker via orthology, IEA based on SMAD4 (Hsa)
- sox2 (SRY-box transcription factor 2): marker via orthology, IEA based on SOX2 (Hsa)
- tert (telomerase reverse transcriptase): marker via orthology, IEA based on TERT (Hsa)
- tfr1a (transferrin receptor 1a): marker via orthology, IEA based on TFRC (Hsa)
- tfr1b (transferrin receptor 1b): marker via orthology, IEA based on TFRC (Hsa)
- timp2a (TIMP metallopeptidase inhibitor 2a): marker via orthology, IEA based on TIMP2 (Hsa)
- timp2b (TIMP metallopeptidase inhibitor 2b): marker via orthology, IEA based on TIMP2 (Hsa)
- tp53 (tumor protein p53): marker via orthology, IEA based on TP53 (Hsa)
- tp63 (tumor protein p63): implicated via orthology, IEA based on TP63 (Hsa)
- tp73 (tumor protein p73): marker via orthology, IEA based on TP73 (Hsa)
- tymp (thymidine phosphorylase): implicated via orthology, IEA based on TYMP (Hsa)
- xrcc1 (X-ray repair complementing 1): implicated via orthology, IEA based on XRCC1 (Hsa)
- ywhaqa (tyrosine 3-monooxygenase/tryptophan 5-monooxygenase activation protein, theta polypeptide a): implicated via orthology, IEA based on SFN (Hsa)
- ywhaqb (tyrosine 3-monooxygenase/tryptophan 5-monooxygenase activation protein, theta polypeptide b): implicated via orthology, IEA based on SFN (Hsa)
- zgc:101040 (zgc:101040): implicated via orthology, IEA based on NAT2 (Hsa)
- zgc:103601 (zgc:103601): implicated via orthology, IEA based on NAT2 (Hsa)

Further genes annotated to more specific terms (4):
kdm6al, ca2, cahz, kdm6a

Disease: transitional cell carcinoma
A carcinoma that derives from transitional epithelial cells.
Identifier: DOID:2671
Synonyms: TCC; transitional carcinoma; transitional cell carcinomas; transitional cell tumor; urothelial carcinoma; urothelial cell carcinoma
Parent terms: is a carcinoma; is a Urologic Neoplasms
Child terms with annotated genes: bladder urothelial carcinoma (5)
